Therapeutic Target Database, literature-reported target

Drugs by highest clinical status
Investigative: PARCETASAL (modulator)


Target: Prostaglandin synthetase (PGS)
